Gene set: MP:0009886 failure of palatal shelf elevation
Species: Mus musculus
Database: Enrichr library MGI Mammalian Phenotype 2017
Set type: genes associated with a phenotype

Genes (21):
- Rfng (RFNG O-fucosylpeptide 3-beta-N-acetylglucosaminyltransferase)
- Loxl3 (lysyl oxidase-like 3)
- Jag2 (jagged 2)
- Flna (filamin, alpha)
- Irf6 (interferon regulatory factor 6)
- Fgfr1 (fibroblast growth factor receptor 1)
- Sox5 (SRY (sex determining region Y)-box 5)
- Fgf18 (fibroblast growth factor 18)
- Hand2 (heart and neural crest derivatives expressed 2)
- Foxf2 (forkhead box F2)
- Ror2 (receptor tyrosine kinase-like orphan receptor 2)
- Tbx10 (T-box 10)
- Mnt (max binding protein)
- Ednrb (endothelin receptor type B)
- Gad1 (glutamate decarboxylase 1)
- Slc32a1 (solute carrier family 32 (GABA vesicular transporter), member 1)
- Ccn2 (cellular communication network factor 2)
- Dhrs3 (dehydrogenase/reductase 3)
- Pdgfc (platelet-derived growth factor, C polypeptide)
- Tcof1 (treacle ribosome biogenesis factor 1)
- Tgfb2 (transforming growth factor, beta 2)
